Term: nasopharyngeal disease
Species: Homo sapiens
Database: DISEASES (Jensen lab), experiments channel; confidence from 1 to 5
Description: Pathological processes involving the NASOPHARYNX.
Identifier: DOID:9561
Synonyms: Diseases of Nasopharynx; nasopharyngeal diseases; Nasopharynx Disease; Nasopharynx Diseases
Parent terms: is a Pharyngeal Diseases; is a upper respiratory tract disease

Genes annotated directly: confidence 2, TIGA (13):
- MECOM (MDS1 and EVI1 complex locus)
- HLA-F (major histocompatibility complex, class I, F)
- CLPTM1L (CLPTM1 like)
- HLA-B (major histocompatibility complex, class I, B)
- TERT (telomerase reverse transcriptase)
- SLC6A3 (solute carrier family 6 member 3)
- MOG (myelin oligodendrocyte glycoprotein)
- SLC6A19 (solute carrier family 6 member 19)
- HLA-A (major histocompatibility complex, class I, A)
- SLC6A18 (solute carrier family 6 member 18)
- GABBR1 (gamma-aminobutyric acid type B receptor subunit 1)
- HLA-C (major histocompatibility complex, class I, C)
- ZFP57 (ZFP57 zinc finger protein)

Genes annotated directly: confidence 1, TIGA (14):
- CDKN2A (cyclin dependent kinase inhibitor 2A)
- CDKN2B (cyclin dependent kinase inhibitor 2B)
- CIITA (class II major histocompatibility complex transactivator)
- CLEC16A (C-type lectin domain containing 16A)
- DEXI (Dexi homolog)
- DMRTA1 (DMRT like family A1)
- HLA-DQA1 (major histocompatibility complex, class II, DQ alpha 1)
- HLA-DRB1 (major histocompatibility complex, class II, DR beta 1)
- HLA-DRB5 (major histocompatibility complex, class II, DR beta 5)
- MIPEP (mitochondrial intermediate peptidase)
- OR2H2 (olfactory receptor family 2 subfamily H member 2)
- TNFRSF19 (TNF receptor superfamily member 19)
- TVP23A (trans-golgi network vesicle protein 23 homolog A)
- UBD (ubiquitin like modifier D)
